Set: HP_RENAL_TUBULAR_EPITHELIAL_NECROSIS
Species: Homo sapiens
Database: MSigDB 2026.2.Hs, Human Phenotype Ontology
Description: Renal tubular epithelial necrosis. Coagulative necrosis of tubular epithelial cells, defined as cells with increased cytoplasmic eosinophilia and nucleus that has a condensed chromatin pattern with fuzzy nuclear contour or has barely visible nuclear basophilic staining. The extent of cortical tubular necrosis is scoredsemiquantitatively as none, mild (less than 25% tubules with necrosis), moderate (25-50 percent), and severe (over 50%). [https://orcid.org/0000-0002-0736-9199]
Exact source: HP:0008682

Members (5):
CPT2, LAMA3, LAMB3, LAMC2, SLC22A12
